# hsa-miR-2277-3p

Organism: Homo sapiens
Source: Enrichr library TargetScan microRNA 2017
Set type: predicted targets of a microRNA
Resource: http://www.targetscan.org/

Genes (1993):
PRKACB, COMMD8, CABP4, TRPV3, YIPF6, IGSF9B, CALN1, TRIM38, NDRG4, CD96, B4GALT5, DPY19L1, ARFGAP1, ELFN2, CALML4, CD274, SSR1, CYCS, C16orf95, SCG5, FKBP1B, SPRYD3, GPR156, PLGLB1, FAM20C,
HVCN1, TMED7-TICAM2, FRY, CRIP2, PTPRO, UPF3A, ABCB8, HS6ST2, OSBPL8, PEPD, CNNM1, PRTFDC1, PCDHA10, BRD3, GYPA, CYTH4, ZDHHC20, TMEM252, SELENOI, P2RY13, IGF1R, FZD3, KCNK15, IFFO1, PIAS3,
SEPTIN6, ASPNAT, PRDM15, AAR2, HOXC13, EDARADD, ZNF440, UBE2QL1, SLC25A5, CORO2B, FOXK1, ILF3, FYTTD1, RNF169, PARP11, MRPS18C, CLSTN1, SF3B1, TNKS2, TOR1AIP2, FAM171B, CIT, HIPK1, SHISA7, TENT4A,
SDR16C5, PPARD, UVSSA, CDYL2, SCAMP4, PCDHA3, DCP2, LAMP1, XKRY, APBA1, WASF3, ROGDI, HECTD4, BAG5, KCNJ5-AS1, TLL2, TGOLN2, CIPC, AK1, NOS1AP, SH3TC2, C20orf203, SLC25A42, PYGO2, EPB41L1,
NAIF1, RTKN2, CNTNAP1, CD244, TENT5A, XRCC5, CA5B, FBXW8, PARN, KLHL21, TMEM95, TIMM10, RRP7A, CAPN3, CXorf38, MOGS, CPLX1, PGAP1, ATF7, RNF166, LDOC1, OLFML1, PDE8B, WASF2, CCSER2,
STAM, UBE2NL, CHD6, FNDC9, PDE10A, CERT1, EPHB3, DNHD1, AFF2, SH3GL1, MAPRE1, PTGR3, RXRA, TADA2B, TMEM181, VARS1, PTAR1, CASKIN1, ACKR3, BAIAP2, NAV2, NATD1, CLDN15, DERL1, NUDT13,
SYNJ1, HECTD1, SULT1C2, PXDNL, ATF3, SPSB3, TEDDM1, SMAD5, MYO9B, YEATS2, PLXDC1, TBC1D2B, SUN1, RIMOC1, DOCK9, SPTY2D1, DNMT3B, RREB1, P2RY8, EPN3, HIF1AN, FAM219A, MSC, ATP8B4, ADARB2,
AFDN, IBA57, TMEM182, ANK2, ZNF552, DBNDD1, FAM168B, PPM1E, TXLNA, SGIP1, PPA2, TXNL4B, RAD9A, CALCA, CENPP, RCC1, SLC8B1, NFIA, SLC35E4, SPSB4, ITPR2, PINK1, AGPAT3, PLEKHG4B, AMER3,
HMG20A, MUC4, STAT1, FGL2, RAB38, NCOA1, SYNJ2BP, ZFAND5, CHRFAM7A, EMX2, LYPD3, MTFR1L, ITGAV, STIMATE, ERLIN1, CYP46A1, N4BP2, EPHB4, IL2RB, NRAS, CEACAM6, CEP120, MYO1D, DOCK10, MLXIP,
OSMR, ZNF385C, CCDC92, PSMD9, DCAF7, DDA1, MEGF6, POU3F1, SCN5A, NDUFA6, ARL17A, OAS2, CRHR2, RTL3, PAPPA2, WDFY1, SNAP23, PTPRG, WFDC8, ST3GAL2, ADCK1, ARHGAP29, CTBP1, TSPAN14, TRO,
PPP1R16B, FAM185A, SRL, UNC5C, CMTR1, GPC1, ACSL1, FHL1, MSL3, CACNG4, TPRG1L, TLE3, PSD3, MPZ, LIPG, GINS4, FRMD3, PEX26, COMMD9, TMEM214, ATP11A, NUFIP2, PAPOLG, CTDP1, IQCE,
IER3, CTTN, BTRC, CTSV, CAVIN1, E2F3, TAB1, CYP20A1, CPOX, HOOK1, IRF1, S1PR3, MPP2, RHOT2, NYNRIN, BUD31, PCDHAC1, CBLN3, INTS5, RAB15, OR10J1, TMEM140, SCAMP1, EGLN3, MMP24,
HCN3, DUSP7, ZNF585A, FGF7, PPP1R1A, TTLL4, SLC6A9, GSTO2, RAB5IF, CHRAC1, FBLN5, LAT2, ZNF200, RC3H1, SDC2, ATG5, PTPRF, DPY19L3, XRN1, TMEM65, ATP11C, PRRC2B, CYS1, GUCY1A2, ECHDC1,
RAB39B, TSPAN18, AGPS, PLEKHA8, DLGAP1, TSSK1B, CALCRL, CFLAR, FOXN2, AKNA, GEMIN7, LONRF2, TMEM185B, ZBTB24, DDX23, RNF8, ZBTB4, TXN2, RASGRP4, ZNF554, GRIN2B, GPSM1, SOX5, IFITM10, HGD,
RSRC2, SLC5A9, FBRSL1, CDK14, HPCAL4, CLEC4C, GFPT1, REG3A, NUP50, IL1R1, ADORA2A, MAP3K11, GRHL2, KIAA0753, ASB1, CLTC, FAM43A, GNB1L, TLR2, XKRYP7, DDHD1, ACTR3B, TSPAN2, PRPSAP1, SYPL2,
RFLNB, DLG3, PGM2L1, GYG2, TBC1D8B, TM4SF4, SLC23A1, PACSIN1, CA14, MAGED1, AKT1, TRPC4AP, NOTO, BTBD9, PGRMC1, GLP1R, RUFY3, SMU1, ARHGEF10, GPR26, NAT16, PEDS1, HPS1, MBOAT7, PDXK,
SYT6, LCP1, GMDS, PCDH11X, DHX40, OAZ2, ZNF275, GABRA5, ARFGEF1, COLGALT2, GABRB3, TMEM213, PLCXD3, CDH6, SMPD3, MUL1, CCL3, DAB2IP, SLC8A2, IPCEF1, DDR2, LCOR, NMUR1, PIP5K1C, ANKFY1,
TMPRSS2, IDS, CDK5RAP2, SKI, CCDC148, CSNK1D, AMPD3, MAPKAP1, PHACTR4, HSF2, MVB12B, UTP14C, POLL, ADAMTSL1, GPC4, CYP2C18, SKAP2, DIS3, TMPPE, SIPA1L3, HDAC5, CYCSP5, ERG, TMSB15B, LOXL4,
RHPN1, SLC25A44, NPRL3, ATP1A2, MAPK1, PEDS1-UBE2V1, DESI1, CEP68, ADPRHL1, NWD1, CDR2, FBXO46, SREBF2, PPIL6, SLC30A9, C6orf141, PIEZO1, ZEB1, ZNF587, SLC5A3, EPB41L4B, CYB5R4, CASZ1, IGF2R, CRYZL1,
HES2, GCOM1, PEAK1, SETX, EIF1AX, KPNA3, MON2, FRMD1, ZNF592, DCX, NXPH3, CACNB4, C2CD4C, TMEM106A, CBX3, PDPR, KCNMB1, MDN1, OTULINL, ATP6V0A1, ACVR2B, RALGAPB, CPSF7, INSIG2, SORBS1,
NT5DC3, SMIM12, PARK7, PIK3R1, ST7L, BMP8A, CMTM6, TIMM13, CYP2S1, NELFE, TNKS, FOXL1, GJB1, TNS1, NR2C2, PRKG1, ARIH2, CLUH, ZBTB9, NTNG1, RAB8B, TAFA4, FBXO17, LEPR, PEX13,
GID8, FAM53B, ERLIN2, RAB3D, TMSB15A, TMEM35B, FECH, NCBP3, SOX15, SYNPO, MDM4, EN2, GALNT1, CFHR5, DPYSL3, MGAT3, TRAF6, RAB6B, F8, PLEKHH2, ANAPC2, DNAJC3, GK5, SPRY3, POLR1F,
CCR2, BIRC5, LDLR, NUDT8, ADARB1, ZNF783, NABP1, DNAJC30, FBXL20, ATP6V0A2, NR2C1, TICAM2, FOXE3, KBTBD12, OXCT1, GFRA1, ATP6V1C2, PEX2, PCDHAC2, RSPO4, FKBP7, IGFBP5, TLX1, SMCR8, PNMA8B,
EDRF1, ESYT2, CD58, ZBTB40, UTP25, ZNF696, BIVM, IFT70A, MAPK3, SLN, RPL37, PUM2, NELL2, CACNG8, PDS5B, SEC14L1, SLC16A2, MEAK7, C5orf63, ZNF420, BPI, ANGPT2, FZR1, TNFSF15, MRPL22,
CREB5, IPO7, COL18A1, TUB, THRAP3, PAX8, HS6ST3, REPIN1, RBFA, ZNF208, SLC6A8, PAIP2B, TSPEAR, SAYSD1, MEGF10, C11orf87, EIF4H, GON4L, TET3, CAND2, DAPK1, SLC4A7, BMPR2, AMACR, VPS13B,
DNAJC27, STIM1, USP9X, CACTIN, HSF5, AP1M1, HMGXB4, SRGN, PRMT2, ZZEF1, TSHR, PACC1, ID4, TXLNB, ICOS, COPE, PHKB, NQO2, POFUT1, STRBP, GJB2, LHFPL3, C8orf82, BRI3BP, GPR88,
MT1H, PLGLB2, SOCS4, SETD2, NFIC, IGFALS, ZSCAN2, PCDH19, C6orf89, GIT2, AGPAT4, TMPRSS12, DTX4, EDF1, ARMC7, KCTD2, SCN2B, CSDC2, PKD1, RAPGEF5, ST3GAL1, MTMR12, SLC24A4, AHRR, RGS6,
PPP1R14C, MRO, SSTR1, PLA2G15, PCDHA4, REEP1, CLRN1, ETNK1, LNPK, PPP6R3, DGCR6L, DNAJC5, CISD2, LMNB2, ZC3H6, MAP6, CAMSAP2, CNOT8, DIPK2B, CHRNB2, RAPGEF1, RPTOR, SNRPD1, ADGRG3, BACH2,
GEM, EDC3, C2CD4A, GIT1, ZNF488, TBL1X, KIF1B, YME1L1, BCAT1, BEND4, TCF7L1, TOM1L2, LIN28B, FAM229B, STAM2, KRTAP24-1, LINGO4, A1CF, IL4R, SFTPA2, DEF8, TP53BP2, HIPK2, ZNF500, TTLL12,
FOXN4, NPLOC4, RAX2, UGGT1, PXDN, ADH5, MTMR3, ZNF551, NUDT4, GPR107, ELF4, ADGRL1, SRGAP3, SPN, MARK4, FBXW11, MAP7, GLYATL3, MAP2K4, ELF3, USP13, SLC5A6, PSEN1, SRSF3, FBXO41,
KIAA1671, ZNF10, HLA-DPB1, ITGA11, ZHX3, ANKEF1, INPP5A, FAM89A, ZBTB46, SRSF2, AGBL5, PRICKLE2, GABBR2, PHLPP2, SLC7A6, TTC28, CAMK2A, PROM2, SAMD5, FAM3A, OSBPL1A, MIGA1, GRIK3, RBMXL1, PRRX1,
NUAK1, ZNF74, SP6, NPR3, TLCD4, CMTM1, CNTLN, FAM120C, MLLT3, SPAG9, TRAM1, KLHL25, HDAC4, KRTAP4-4, SP100, CRY2, CDH19, RMND5A, NIBAN1, KRAS, SETD7, ELOA, CCDC90B, PHIP, GPD1,
YPEL2, ARNT2, MCMBP, PDK2, C1orf50, STK40, QDPR, MBLAC2, PHLDB1, CCL3L1, FAM181A, PGCKA1, SMIM20, CHST3, DTNA, MFHAS1, HSP90AA1, PLA2G12B, TRAPPC10, CYP8B1, IFT57, KRABD4, GPRC5A, MEX3A, ZNF276,
MIMS1, PABPC1L2A, PAXBP1, BCAP29, INSYN2A, F11R, TRIM27, PCDHA9, BMP8B, ACVR1C, SPATA12, ADGRA1, KIAA1549, CAAP1, BMF, ADCY9, TMPRSS13, CSMD1, ARHGDIG, ATXN7L1, ZNF449, N4BP1, ERICH4, ATXN7L3, SLC1A5,
ALDH1L2, AMER1, LRRC19, ALDH3B2, USP45, CLN5, RAG1, GRM1, BCAP31, SLC12A5, ECHS1, POM121C, SLC25A36, MAP3K13, TLE6, SLC22A3, SMAD1, ZIC5, NCOR1, PGGHG, SF3A1, CAMKK2, SCAF11, MTCL1, GBF1,
GARRE1, MYBPHL, MAP3K9, ANGPTL2, RAB11A, UBA6, N4BP2L1, PNRC1, RNF213, UBOX5, UBTD1, ZNF569, GLDN, NUSAP1, INSR, LIFR, RASAL2, G6PC1, SENP2, H6PD, TMEM64, SLC30A7, LZTR1, TMEM143, MGRN1,
SEC14L3, SPEG, ZNF398, DDX52, GNAZ, CELSR1, ZNF331, LRRC52, SNX18, DCAF4L1, YPEL5, ZNF248, NHLH1, CCM2, NEK8, ATOH8, RIMKLA, TM9SF3, PAIP2, SOX14, RNF2, ERBB4, ADAMTS15, TNRC6B, ZFAND3,
UBFD1, RPIA, ZNF747, MASP2, FAM131B, UCP3, RAB2A, SOX6, TMEM33, TERF2, VGLL3, PGM2, GPAM, C1orf216, CCNY, NUBP2, ZNF532, NUDCD3, DENND11, ITSN1, GNA12, ANAPC13, MAU2, DHRS12, FGF23,
ATAT1, NPAS3, FAM156A, ANKS1B, LRRC3, DCAF11, THSD4, CHRNA7, NSUN4, ZNF511, ITPK1, KIF3B, IL16, ECE2, POLR2F, HOMEZ, CCR5, HEMK1, GNG2, PAICS, RGSL1, ZNF831, PBX1, TESMIN, AGFG1,
RBM27, NDOR1, DDX54, SH2B1, SRPK1, CNTNAP3B, UBQLN4, UBL4A, PCOLCE2, WDR37, CCL22, MGAT1, CASP10, TMEM250, GRAMD2A, ZNF652, MTMR10, TRERF1, HAUS2, C1QTNF9, OLFML2A, FBXO45, NECTIN4, PRRG1, KMT2A,
ADNP, SNED1, LAMC2, ZNF665, TFDP2, NF2, ATG13, NALF2, DESI2, TP53INP2, PPP2R5C, CYTH3, STUM, GID4, INO80C, OGDH, FAF2, PPP4R3B, HIC2, PRSS50, UPF1, KRT10-AS1, COG2, ALDH1A2, U2SURP,
TDRP, TNPO1, DNM1, DTL, TMEM41A, ZNF497, CACNA1C, ADRA1D, ADAMTS14, IFFO2, PTPN14, FKBP5, IL36B, CADM1, ZXDC, PAX2, ABHD2, SH3BP4, FGFR1, SNX14, GAS7, ERCC6, TBL2, JPH2, CYP11B1,
PAGR1, PRXL2B, POTEM, PLXNA4, TSPYL1, ACKR2, PHF21A, KDM7A, CACNB1, FGFR2, TIMELESS, UNC93B1, ARHGAP5, AGO4, MCF2L, ARRDC5, AADACL3, ANGPTL3, AP5M1, SERPINA1, DLX1, COL4A3, SIGLEC10, BICRAL, COA7,
CD36, DENND1B, EDEM1, SLC26A9, ZNF740, ADM, SORCS1, C11orf24, LARP4B, PRDM2, TP73, VEGFD, IL15, UBE2J2, GPRIN3, ABCA1, GCNT1, ADCYAP1R1, ICOSLG, ABLIM1, CALM1, GRIA2, RAB3B, ZNF394, ZNF229,
VPS37B, CABYR, FUT9, PCDHA1, TRIM13, ZNF676, PDIA3, KAZALD1, SFXN3, RPL34, CELF1, ZDHHC3, TKTL1, NDUFS6, SPNS3, PALM2AKAP2, HBS1L, CC2D1B, RPRD1B, CDS2, VSIG10, MIF, FLRT2, ACSS1, SMARCA1,
MRPS26, ALPK3, ZNF678, FAM81A, CLYBL, OSBPL2, UCK2, BCL7A, NDUFA10, DUSP19, MMP14, PCDHA11, TAOK1, PRSS16, RFXAP, IL22RA1, LSAMP, MYBL1, TMEM50A, HIRIP3, MTURN, RCL1, RGS11, PARP16, FBL,
PDLIM2, NEBL, MCFD2, ANKS6, NELFCD, VASH1, CREM, LRRTM4, DDIT4L, ZNF697, SMARCC2, BDH1, AMZ1, ELK4, SMARCD2, LAMP2, HLA-DQB1, ELF2, ACER3, RTL8A, TRAF3, ZMYM2, SLC25A1, GUCY2C, STRN,
DEPP1, FAM161A, KIF13B, VGLL1, ZNF320, PPP1R2, RHOJ, CLHC1, RSU1, MLC1, MYO5A, IMP4, GDPD4, PTPRT, AKT2, RNF157, ARHGDIA, GRIN2A, ADRB1, MACROD2, FAM107B, RBAK, CHD5, CDK10, YTHDF1,
CLEC2L, EFR3A, GLRX, MNT, JRK, RTL8B, NTN1, REXO4, FAM76A, TMEM242, PALS1, FNIP2, MOXD1, MED29, GPR160, HNF1B, CHD2, LPAR5, MRTFA, UBE2V1, AFAP1, MS4A10, IPO13, IL12RB2, ANKRD13A,
DNAAF8, TTLL2, MAPT, SULF1, DPP6, KREMEN1, MYH9, RTKN, SEC22C, GLO1, ZNF519, NUB1, DYNC2H1, DENND10, ECE1, PACS1, GCA, ABCF2, SLC17A8, MFAP3, PCDHA7, THAP3, CUX2, PRDM16, SGCD,
HOOK3, SMAD2, KCNK10, INTS13, NTRK2, DACT2, NSD2, CDK12, CNTN2, ALCAM, RNF40, SLC27A3, LPP, C10orf105, EIF5AL1, BRD4, APOL6, GRM5, SLC46A1, HLA-DOA, ENSA, PRPH2, DHCR7, DGKD, TRMT9B,
LINC00598, COA4, CDKN1C, EFNB1, ZNF490, SLC24A2, STARD3, GFI1B, MKI67, WWP2, FCHSD1, FIS1, KRT74, KLF14, CKAP4, NEUROD4, ERICH3, MPHOSPH8, PARG, ARRDC2, VRTN, UBE2O, SMG7, UBE2N, MTFP1,
ING5, NAT9, FZD8, CKLF-CMTM1, CD5, LRP6, TIMP3, PCDHA6, AP3M1, PLPBP, FAM156B, POLR2M, TMEM263, AWAT2, SYS1, CNTNAP3, SAP30L, NEK11, TSPAN11, RRP15, MARCHF1, ZNF627, PPT1, STS, VMA21,
SCARF2, TP63, KIAA1328, MSRB3, CELF5, PPARGC1A, FAM110B, PGLYRP4, UBE2E2, NDUFAF5, STARD9, C17orf107, LIMD2, EFCAB14, JAG2, KDM8, TMEM164, HAPLN1, TMEM47, RMP64, OLIG3, ELOVL5, CTF1, OGFOD3, NKD1,
PDCD11, RUVBL1, ELMOD2, SLC39A11, RCAN1, TPCN1, LCLAT1, SLC2A1, UBIAD1, XPO4, SLC22A2, GPM6B, JAM3, LRP12, RASGRF1, MGMT, TSPAN5, MRPS35, PRKCA, ALG1, ATP2B4, PRKCE, SLC75A1, TMEM94, BCL11A,
GET1, CD164, GRID2IP, VAPA, NANOS1, PARVA, NFS1, GOLGA1, HOXB6, ADAMTSL3, ARHGEF7, SHMT1, MLXIPL, AP3B2, RAVER1, RAB22A, NEDD4L, TMEM62, TRAK1, CYP2B6, PNPO, KBTBD2, SUSD6, HEBP2, TDP1,
REPS2, IRF4, PCDHA12, CDC37L1, STARD8, MIER2, SZT2, NKAIN2, ARL3, HIP1, SYNJ2, CGNL1, PPARGC1B, NNAT, NLGN1, CD37, MCC, FIBCD1, PITPNM3, PLTP, RBM33, PCDH11Y, PPM1D, PHTF2, PSMF1,
MARCHF3, LDLRAD3, ZNF417, SELE, BICRA, GNAO1, NINL, STXBP3, PRRG4, CBX4, ITGA3, CEP63, BAZ2A, SDCCAG8, ANAPC1, STX6, GLIS3, PTPDC1, BTBD2, PNMA1, TRMT2B, KLF12, KSR2, ZFP1, EXOC3,
MDGA1, PDZD7, DGKE, ADCY1, CLEC12B, PCDHA8, IPO9, PTGER4, ANKH, PAG1, NIT1, UBR3, SHROOM2, SYNJ2BP-COX16, PMEPA1, ADAM12, REL, MAML3, KDM4B, STARD7, CHML, MYO6, FERMT3, FIGN, SLC17A7,
C1orf21, IQSEC1, DZIP1, HBEGF, PTTG1IP, MPRIP, DEFB119, ALX4, MARCHF4, EEA1, UBE2K, SLC9A3, P2RX6, TMEM41B, ZNF710, EEF2KMT, PHB1, UHMK1, RNGTT, ESR1, LRRC59, MYCBP2, ROCK2, EMC1, UBE3C,
TEC, CAB39L, VPS8, TBC1D25, ATP6V0D1, TAPT1, OLIG2, CYP11B2, SKA3, AMMECR1L, RSAD2, CISH, CLSTN3, HKDC1, DBT, GDNF, TMCO1, SIX1, SNRPD3, CASP3, SLC1A1, ABHD8, RANGAP1, LRP1B, PATJ,
MREG, CDON, C2orf72, GPR83, RTL10, FRAS1, ZNF69, PSMC1, POMT2, MCF2, UROC1, GATC, EFNA5, NFAT5, PCDH7, HSD17B1, FAM133B, PKP1, LIX1, ELL, EBLN2, RNF187, MCMDC2, LRPAP1, AATF,
HNF4A, SLC49A4, SH2D5, MOCS1, TBC1D22B, UBE2G2, PPP2R5B, UBE2H, MYO5B, ZNF41, RFT1, GUCD1, CRAMP1, NDUFS2, ATXN1L, CANT1, TRARG1, LSM1, NUFIP1, PFKL, TMEM234, ARHGEF18, ELF5, ADAM15, PABIR2,
PLA2G2D, GPIHBP1, VIPR1, SELENOS, DRG2, TRIM9, ITPKB, OPCML, KLK11, SYNPO2, ALPG, CSMD2, SLC2A4RG, RALGPS1, PPIF, SMYD4, SRF, NAA40, ZNF507, CABLES1, MPPED2, MAVS, SPTBN4, NDP, MEF2C,
RAP1GAP2, CBX7, ATXN7, UBTD2, TMEM201, FMN1, EGFLAM, ZNF395, TXNIP, WDPCP, SNRNP70, PRPH, NKIRAS2, YES1, CLEC16A, SCD, PTP4A1, IGFBP6, NISCH, PPP1R3B, MAGI3, IDNK, METTL8, STK25, H2AJ,
LYST, OR51E2, SPG21, CRELD1, LRRC10B, PDP2, PPIA, PLXNA2, SSH1, RGS19, OSTM1, SLC39A3, DNAH10, TMEM151B, PADI3, TBPL1, CEP135, UBTF, BAG1, MBD3, MIER1, ARG2, NOTCH2, GGA3, SRSF8,
KANSL3, ZFHX4, FNBP1L, GZMM, AP5S1, KLHL7, ARL4C, SPRR1A, ZC3HAV1, TCEANC2, VAPB, SEMA5A, RBMS3, ANKRD13B, TACR1, PRLR, ZDHHC21, TMEM237, TEX14, DNASE1, AOC1, SRRM4, CCDC152, BIN3, PPARA,
C5orf24, PRKACA, NXPE3, EXOC3L4, PIGZ, UBXN4, EGR4, KLK2, SLC1A2, COLQ, LRRC14, SIRT5, GPR85, PLEKHB2, TRIM54, ELOF1, F2R, FAM20A, PRKX, HOXA7, CDHR5, FZD4, EYA1, SLC22A13, KCNQ3,
BEST1, KIAA2013, GRIP2, ATP7B, POLR1A, CDKN1A, PLCB1, RNF114, DPH3, RAB8A, GCFC2, CDK1, COPS6, PRC1, ZNF396, FZD7, HSPD1, SLC35D4, STXBP4, DGCR6, SIKE1, PCDHA2, ING4, NEURL1B, TNFAIP3,
GRIN3B, CUX1, PTCH2, GALNT2, MAP4K2, HOXD4, FRMD4B, C15orf62, ALDH1B1, CDH13, TMEM196, POU2AF1, ANKRD33B, KCNN3, H1-7, NR3C1, PECAM1, NLRP14, DIS3L, ZFYVE28, LYSMD4, UCHL5, INTS15, SPATA33, TACC3,
TMEM80, KCNA7, KRTAP11-1, SDK1, FAM167A, PHF6, MLH3, ABCC5, LSS, UHRF1, RNF38, ARID2, ZNF174, WDFY2, CLU, GATAD2A, C11orf86, PRRC2C, USP31, TNFAIP1, TBC1D5, EGFR, RNF121, GINS3, ASTN2,
SHB, RYR3, ZDHHC8, NKX2-1, C16orf54, ATM, CCDC137, SNAI1, TRMT44, CIMAP1D, GAB2, PCDHA5, RBCK1, ABTB3, RPH3A, SHTN1, SENP5, PRAC1, CASK, EHD1, SACK1H, FBXO44, MOB3A, DIDO1, RAB11FIP3,
SMARCD1, MAP6D1, TM6SF2, EBF1, ATP2A3, GP5, SAPCD2, SYNGR1, TPPP, STEAP2, GABRP, ADORA1, KEAP1, LOXL3, FAM228A, GNG12, UBR5, PIGS, FZD9, RELT, NRSN1, SLC13A3, CHST2, TMEM18, ZNF778,
KLF3, MAP7D3, SHISAL1, NODAL, FEZ1, SLC39A10, CFAP97, ZNF202, C2CD2, TRIM67, TTC23, CCDC178, NSD1, EXOC5, DLG2, CYP4F12, ZCCHC24, LRRC10, PCED1A, ZNF70, CXADR, OPA3, CTIF, ELMO1, NOTUM,
CLMN, TMEM132D, ARFRP1, HDLBP, ACBD7, MAGIX, NMUR2, RAB23, PDCD2, PGBDF, GBA1, TSPYL5, UBE3B, EPHA4, RAP2A, ONECUT2, TTN, NAA60, CCNA2, LEMD2, GIMAP6, COX19, AP3D1, PCDHA13, MECP2,
CYLD, MYO10, DSEL, H2BC21, OSBPL6, EXOC2, WNT5B, USP24, ALDH5A1, RCN3, MAPKAPK5, MYOCD, PDE3B, SQSTM1, VMAC, ATXN1, DIPK2A, ENTPD7, ZFY, CCL3L3, CHMP1A, ESRP1, GRIPAP1, SGPL1, VANGL2,
ATP2A2, SP8, RCC2, SFTPA1, MGST2, HMGB3, CYP2F1, TFEC, TCTN3, ZNF585B, COX16, DDX18, PPP2R1A, ETV5, ZNF629, SV2B, NYAP2, RANBP10, NGFR, USP33, LMTK2, RBMX, CAMK2D, SSU72, SLC6A20,
MAFK, TLCD2, TATDN3, E2F7, ITK, ZBTB21, CCDC22, MERTK, KLHDC3, ATXN7L3B, HGF, SPCS3, SLC12A8, OBSL1, MRTFB, TAL2, UMPS, LDLRAD4, TRIM46, MAP4, E2F2, NFATC1, WIPI2, SCN2A, STX12,
TMEM9, SYT4, MRAS, PPM1F, NADK, OPHN1, TMEM52B, ZNF704, RET, AJUBA, VAC14, L3MBTL3, ASB7, SLC1A3, TNK2, DSTYK, PAPLN, ARHGEF39, ZNF620, AKAIN1, IGLON5, SERF2, TUBB3, KAT2B, CHM,
PTEN, CSPG4, LMLN, LRRC32, ST8SIA2, GTF2E1, FAM163A, KCNE4, GSPT1, VAMP1, GZF1, USP18, IL34, SHC3, CDH24, SETD5, WSCD1, RLIM
